Organism: Homo sapiens
Source: miEAA, GO Annotations indirect mature

microRNAs (4):
- hsa-let-7a-5p
- hsa-miR-199a-5p
- hsa-miR-21-5p
- hsa-miR-335-5p

microRNA set: chemokine (C-C motif) ligand 21 binding (GO:0035758)
